Organism: Danio rerio
Source: FishEnrichr library GO Molecular Function 2018
Set type: genes annotated to a Gene Ontology molecular function

Genes (10):
avpr1aa, avpr1ab, avpr2aa, avpr2ab, avpr2l, inpp5ka, inpp5kb, oxtra, oxtrb, si:dkey-178o16

Set: vasopressin receptor activity (GO:0005000)
